Organism: Homo sapiens
Source: Harmonizome dataset Reactome Pathways
Set type: pathway
Association: protein-pathway associations from curated pathways
Measurement: association by literature curation

Genes (14):
- POLD1 (DNA polymerase delta 1, catalytic subunit)
- POLA2 (DNA polymerase alpha 2, accessory subunit)
- FEN1 (flap structure-specific endonuclease 1)
- POLA1 (DNA polymerase alpha 1, catalytic subunit)
- DNA2 (DNA replication helicase/nuclease 2)
- RPA1 (replication protein A1)
- POLD4 (DNA polymerase delta 4, accessory subunit)
- PRIM2 (DNA primase subunit 2)
- POLD2 (DNA polymerase delta 2, accessory subunit)
- PCNA (proliferating cell nuclear antigen)
- POLD3 (DNA polymerase delta 3, accessory subunit)
- RPA3 (replication protein A3)
- RPA2 (replication protein A2)
- PRIM1 (DNA primase subunit 1)

Gene set: Removal of the Flap Intermediate
Link: http://www.reactome.org/PathwayBrowser/#/R-HSA-69166
